# aortic valve disease 3

Organism: Rattus norvegicus
Source: Rat Genome Database disease ontology annotations
Evidence codes: ISO sequence orthology

A bicuspid aortic valve disease that is characterized by aortic stenosis and/or bicuspid aortic valve, associated in some patients with aneurysm of the aortic root and/or ascending aorta and that has material basis in heterozygous mutation in the ROBO4 gene on chromosome 11q24.

Genes annotated directly (1):
- Robo4 (roundabout guidance receptor 4): ISO from OMIM; ISO from ClinVar PMID:25741868

Identifier: DOID:0080977
Synonyms: AOVD3; ROBO4-related condition
Parent terms: is a autosomal dominant disease; is a bicuspid aortic valve disease; is a congenital heart disease
